Set: parapsoriasis
Species: Homo sapiens
Database: Harmonizome dataset DISEASES Text-mining Gene-Disease Association Evidence Scores
Set type: disease
Association: gene-disease associations from automated text-mining of biomedical literature
Measurement: association by text-mining

Genes (32):
TSGA10, LUZP4, OAT, CD1A, SSX4, SSX4B, HECA, BAGE2, LAMP3, CD8A, MAGEC1, CD7, TDO2, CD5, CD4, SSX1, CCL18, ITGA6, MCM7, CD209, MAGEA3, ITGAE, IL15, CCL17, CD163,
IFNG, IL5, TLR9, ACTB, FUT4, ACTG1, THY1
